conjunctivitis
Homo sapiens, Harmonizome dataset DISEASES Text-mining Gene-Disease Association Evidence Scores

Conjunctivitis is a conjunctival disease described as a inflammation of the conjunctiva, the outermost layer of the eye and the inner surface of the eyelids, which is most commonly due to an allergic reaction or an infection (usually viral, but sometimes bacterial. Fungal infections are rare and occur mainly in people who use corticosteroid eye drops for a long time or have eye injuries involving vegetable matter. Newborns are particularly susceptible to eye infections, which they acquire from organisms in the mother's birth canal (neonatal conjunctivitis. (Human Disease Ontology, DOID_6195)

Set type: disease
Association: gene-disease associations from automated text-mining of biomedical literature
Measurement: association by text-mining

Genes (276):
HRH1, PLG, CD79A, RNASE3, CCL11, PHB2, TNFRSF1A, LYZ, CD4, MRAP, PTGER3, ALB, MS4A2, EIF3K, CMA1, GLYATL1, NLRP3, NBPF1, LTF, ICAM1, SOCS5, PFN4, LAX1, DCXR, CRP,
TSPO, IL4, PFN1, PTGDS, PFN2, FCSK, SLC5A8, CCR3, BTD, GPR135, CHIA, IL1RN, LAMB4, IGHE, MXD3, GPR32, SHE, IL1B, OCA2, TNF, REV3L, PLEK2, TSLP, FLNA, LSM4,
EPX, HLA-C, RNASE2, PLA2G2A, PDC, TMEM51, WDR13, TNFSF4, SRCIN1, NVL, SLC5A5, PITX1, DOCK11, ALPG, HVCN1, ALPP, ALPL, HSPG2, SLPI, TNFRSF1B, FCGR1BP, PIK3C2A, TLR3, SAA2, MUC16,
PRAMEF10, CXCL11, C3, CD40, SH3PXD2B, SUMF2, CRLF2, F2RL1, IL6, CATSPER1, SAG, PDCL, COL17A1, IL13, CAV2, VCAM1, STAT6, NFKBIZ, IFI44L, PTGDR2, TAC1, GJB6, RP2, CNOT1, IL33,
PTAFR, ENSA, PLGLB1, CERK, ZFP36, SAA1, PRTN3, YBX2, SUCLG1, MPO, CCR2, H1-1, SEMA7A, TMPRSS13, PRKCG, GGCT, PLA2G10, GJB4, SART1, PRSS21, CXCL10, TIMELESS, AFF1, NR3C1, SOCS3,
IL5, PKD2L1, CCR5, CISH, PTGDR, TGM1, AFF2, CTBP1, LCN1, IFNB1, NR0B1, RENBP, GPR148, CSF2, CCL13, CCNE1, CD68, DSG3, CASP14, CASP5, BTLA, ITGAM, EDA, IL1A, SH2D3A,
AADACL3, SERPINB8, NBPF8, TLR5, ITGA4, BCAM, CD22, CKAP5, MUC4, HLA-B, ADA, CXCL9, DOCK8, CCL5, WDFY2, PTPRJ, ADAM10, GOT1, POLK, RAG1, SRRM1, FPR1, SCP2, ACAP3, KCNK2,
HTRA3, TLR2, TF, CXCL8, PLCH2, SCGB1A1, SDCBP, CCL25, IL10, GOT2, MYD88, TADA1, FOXP3, ANXA1, BCOR, KRT3, RSPO1, IL2RA, CCL15, OR6B2, GCNT2, ACVR1, CLTC, TIMP2, OR10T2,
FH, TYR, ACVRL1, IL6R, MC1R, GPI, APPL1, NELFCD, CD55, APOLD1, PTER, TNC, HBB, STYK1, C5AR1, CD1D, IL33R, RNGTT, PRDM16, RELA, NGF, CCL17, GADD45B, KRT15, DLL4,
SERPINB1, MCF2, PTGER4, SACS, FLG, CCR4, CCR7, KCNAB2, ICAM2, CYSLTR2, JAG2, MIXL1, TNFSF9, WARS1, TLR4, CD70, TBXA2R, CRB1, GAPDH, HLA-DMA, BAG1, GAN, FCER2, CHD7, EDNRB,
NBPF10, CCL19, CALR, PSEN2, PNMA2, FYN, GGT2P, CTSG, POMC, COL7A1, CYP2B6, MMP9, MUC1, CSF3, FN1, ITGAL, PTPRC, MMP8, B2M, ATM, CYP2E1, ACP3, ICAM3, GGT1, LCK,
LYVE1
